Gene list: cellular response to arsenic-containing substance
Species: Homo sapiens
Database: Harmonizome dataset GO Biological Process Annotations
Description: Any process that results in a change in state or activity of a cell (in terms of movement, secretion, enzyme production, gene expression, etc.) as a result of an arsenic stimulus from compounds containing arsenic, including arsenates, arsenites, and arsenides. (Gene Ontology, GO_0071243)
Link: http://amigo.geneontology.org/amigo/term/GO:0071243
Set type: biological process
Association: gene-biological process associations from curated gene annotations
Measurement: association by literature curation

Genes (9):
CPEB2, DDX3X, GSTO1, GSTO2, HMOX1, MKNK2, PPIF, UROS, ZFAND2A
